cytosol
Sus scrofa, Gene Ontology annotations

The part of the cytoplasm that does not contain organelles but which does contain other particulate matter, such as protein complexes.

Identifier: GO:0005829
Parent terms: is a cellular anatomical structure; part of cytoplasm
Child terms with annotated genes: phosphopyruvate hydratase complex (4); chaperonin-containing T-complex (16); hemoglobin complex (11); 6-phosphofructokinase complex (3); ribonucleoside-diphosphate reductase complex (1); guanylate cyclase complex, soluble (1); IkappaB kinase complex (6); cytosolic ribosome (212); cytosolic proteasome complex (1); TSC1-TSC2 complex (3); apoptosome (2); 6-phosphofructo-2-kinase/fructose-2,6-biphosphatase complex (2); canonical inflammasome complex (8); ER membrane insertion complex (11); Las1 complex (1); ripoptosome (3); presynaptic cytosol (13); postsynaptic cytosol (13); mCRD-mediated mRNA stability complex (4); sulfurtransferase complex (8); GLI-SUFU complex (2)
Aspect: cellular component
Evidence codes: IBA biological aspect of ancestor; IDA direct assay; IEA electronic annotation; IPI physical interaction; ISS sequence or structural similarity; TAS traceable author statement

Genes annotated directly (24):
- NLN (neurolysin): located in, IDA PMID:9182559
- ABAT (4-aminobutyrate aminotransferase): located in, TAS PMID:8565962
- LDHC (lactate dehydrogenase C): is active in, IEA; ISS | located in, IEA
- COMT (catechol-O-methyltransferase): is active in, IEA | located in, ISS
- SYK (spleen associated tyrosine kinase): located in, TAS; IEA
- WDR73 (WD repeat domain 73): colocalizes with, IBA; IEA
- NUDT14 (nudix hydrolase 14): is active in, IDA PMID:12429023 | located in, IEA
- PDE3A (phosphodiesterase 3A): is active in, IBA | located in, IEA | part of, IEA
- GPX1 (glutathione peroxidase 1): is active in, IBA | located in, ISS
- PTGR1 (prostaglandin reductase 1): located in, TAS
- ARF6 (ADP ribosylation factor 6): is active in, ISS | located in, IEA
- PRXL2B (peroxiredoxin like 2B): located in, IDA PMID:18006499; IEA
- GUK1 (guanylate kinase 1): located in, TAS; IEA; ISS
- PGK1 (phosphoglycerate kinase 1): is active in, IBA; IEA | located in, IEA; ISS
- FABP1 (fatty acid binding protein 1): is active in, IEA; IBA | located in, IEA
- CAMKK1 (calcium/calmodulin dependent protein kinase kinase 1): located in, TAS
- RPIA (ribose 5-phosphate isomerase A): located in, IEA | is active in, IEA
- CRYL1 (crystallin lambda 1): is active in, IEA | located in, ISS
- GLTP (glycolipid transfer protein): is active in, IBA | located in, ISS
- GSN (gelsolin): located in, IDA PMID:3023087; ISS
- AKR1A1 (aldo-keto reductase family 1 member A1): is active in, IBA | located in, IEA | part of, ISS
- COASY (Coenzyme A synthase): is active in, ISS | located in, IEA
- PHPT1 (phosphohistidine phosphatase 1): is active in, IBA | located in, IDA PMID:12383260
- MDH1 (malate dehydrogenase 1): is active in, IBA | located in, IDA PMID:3312200; IEA

Genes annotated directly: located in, IEA (1709):
RNF25, NCS1, SEC24A, SPIRE1, SRI, PRMT3, CTNNB1, ARFIP1, TCP1, A0A8W4FGS2, TDRD3, LOC100522401, LOC100626722, WWC3, NEK1, A0A5G2QK82, HUS1, VAV2, DPF2, SRP68, NACC1, TRAF6, LOC102164863, PPFIBP1, GSPT2,
SERGEF, A0A8D1VB74, TNIK, EIF4G2, PTPN12, ATG10, ATP6V1G3, PRICKLE1, WARS1, AGBL2, NCF1, PARG, METTL3, RIPK3, ABCA12, MALT1, TNIP1, NAXE, EFCAB13, AXIN2, SGSM3, CBL, RB1CC1, DOCK4, DDIT4,
TMEM87B, PRKCE, UBE2C, VPS25, TRAPPC10, MYPN, RPL28, LPIN3, KATNAL1, N4BP2, DCX, SMAD9, KCTD7, NOTCH4, UBE2O, IKBKE, PIGN, IKBKB, PPP4R3A, FYN, LOC100523275, CDK7, ERAL1, NAA40, STAP1,
A0A8W4FQR6, POU2AF3, RASSF10, SLC46A1, SNRPD1, PIK3CB, CNBP, SNX8, MARCHF7, DBNL, TLN2, DGKQ, NCOA3, RIPK2, MON2, NIT2, LOC102165761, SPR, SPRN, OTOG, TREX1, ARPC1B, NFATC3, STAU2, ARHGAP4,
HCFC2, FH, CEP89, ALOX12B, TAB2, RRM1, SAR1A, PDE4B, PIP5K1B, RPL7, SH2D3C, PARD6A, DDX56, PML, NARS1, RGS1, ZNF175, LOC110257873, GSDMB, XPO1, ASCC3, PRR7, PLEKHA7, C1orf116, RHOBTB3,
A0A5G2R591, LDLRAP1, NDRG4, RCSD1, PSMD10, KIF5B, PRMT5, PLEKHG3, A0A287AWN2, DDX60, OBSCN, STING1, DISC1, DGKD, HSPB8, JMJD7, MTMR2, DPYSL2, GLI3, FNIP1, GLT1D1, NLRP11, PARP14, LOC110261636, CIDEA,
CALR, NF2, ARL14EP, UNC5CL, MAP3K14, LOC110257872, VWCE, LLGL2, TAOK1, TSC1, STK38L, CAPN10, MLKL, LOC100622590, NCAPD2, COMMD1, SERPINE2, COPS5, ARHGEF18, HOMER3, JOSD1, LRRK2, SULT2B1, A0A8W4FHF0, BBS5,
PSMD5, NUFIP2, RDH14, TMEM266, MVP, ZFYVE9, POLR3B, ZUP1, SPRY2, GSTA4, AGBL1, PSMC1, CASP6, MYO9B, LOC102166523, TTF2, RCOR3, FAM131B, VPS53, TIGD7, HINT1, A0A8W4F774, RABEP1, ZMIZ1, CALCOCO2,
RPL6, PRKAG1, CTPS2, RNF31, KMT2C, CLN3, SNX2, TXK, KPNB1, EDF1, BAX, OTUD4, NEDD4, COG4, A0A5G2QLC4, SERPINB8, SNX6, IL18, LECT2, NUTF2, MYD88, BLVRB, GBP1, DCP1B, GSPT1,
BCDIN3D, LOC110261637, LOC110257906, IL1B, RPS21, DHX58, PSMA7, SLC10A3, WRAP53, KCMF1, FSD1, NECAB1, TBCC, HIP1R, SUFU, ANXA1, BAAT, KANSL2, YTHDF2, SLC12A3, TASL, ARID4B, SMAD7, DLGAP5, CDKN1B,
LOC110257907, SULT1C4, DYRK2, STRADB, FLNC, HECW1, STXBP5, COX19, RALBP1, INTS5, MAP3K5, LOC146397865, EXOSC8, NAF1, CNOT10, CAMKK2, ABL1, POLR2A, PIK3R5, LOC102160031, MTFR1, RPTOR, EPS8L2, SNX10, PTHLH,
NHLRC2, GSDMA, CCT4, RGS13, SLC2A10, PPP3CB, A0A8W4FGQ6, STK24, MGLL, POLA1, TENT4B, THSD1, VPS41, CTPS1, LOC100621260, ATXN2L, SLC34A2, DTX3L, TOM1L1, PSMA2, CIDEB, NR3C1, CUL1, CASP3, EPS15,
OLFM4, STRAP, S100A3, SPC25, CDAN1, MXD4, TRIO, RRAGD, SHQ1, HLCS, A0A8W4FEI7, POGZ, PLSCR1, TRMT10B, PAK2, GPER1, TRIM41, RPS20, DNPH1, KIF11, IMPDH2, C14H1orf198, HOMER2, NFKB1, MINDY4,
RAB3A, BRAP, EIF3G, EIF2B1, ELP6, NMI, SPINK5, ISG15, DRG2, MVB12B, PSMB4, PALD1, EXOSC1, FOXO1, SNF8, RALGDS, STX5, CDC42, PSMB1, VPS51, PXK, VCPIP1, RNF169, ZBTB33, HSPD1,
FERMT2, ALPK1, CIP2A, PDCD6IP, TRAF5, NFAT5, SLC66A2, DNAAF4, HOOK2, DNAJC3, A0A5G2RE51, MKKS, PFKM, DCPS, FNIP2, TBC1D5, ARHGAP32, FGD4, EFR3A, A0A5G2QX31, RAPGEF2, TBC1D2, HIF1AN, ARHGAP45, RAP1GAP,
UACA, PAIP1, NDRG1, NCAPH, MAP4K5, SLC2A1, RAP1GAP2, A0A8W4FPM7, CHMP1A, HDAC5, GPHN, NDRG2, FASN, PADI3, AGTPBP1, DLC1, SYAP1, FOXO3, DENND2A, SRP19, EEA1, RAB3GAP2, FHOD1, POLB, CDC42BPG,
PPP1R13L, RAD51C, EGLN1, PREX1, NPEPPS, AMPH, GIPC2, CCHCR1, DTX1, THAP4, DENND4A, SAPCD2, DMTN, SMURF2, ZCCHC7, RNF216, KYAT1, ARF1, VASH1, PDE11A, TCL1A, LOC110257891, USP21, KDR, AMBP,
TNPO3, ARHGAP26, RAB40B, PTGES2, LOC100623490, M6PR, PDE9A, DDX25, BBIP1, DENND4B, HTT, ELAC1, SH3BGRL, FOS, ARB2A, PYROXD1, TM7SF3, ANKRD45, DGKG, SEC23A, AACS, MAPK8IP1, ARL4C, MICALL1, ABRAXAS2,
ARFGEF1, EXOSC6, PDC, MAPK3, TXNDC9, RASGRP1, RBM14, MKNK2, A0A8W4FCY3, CRY2, EYA2, LAMP1, IRF3, ATP6V1G1, TGS1, PADI1, USO1, TNKS, TRIM3, KAT2B, AP1AR, MAP3K11, CHMP2A, ACOXL, KARS1,
SULT6B1, ASPSCR1, RGP1, CEP290, DHX9, KRAS, SNRPD3, RAB1A, TTC5, ATXN1, PSMB9, AOX1, NME1, FGFR1, MID1, STXBP3, CCDC88A, NFKBIE, CDK4, CCDC91, RERG, ISCU, KLHL13, VPS26B, CASP7,
DUS2, BLNK, ZFAT, CABP4, KCNAB1, IRF6, LIMK2, RPS28, TIA1, SDCBP2, MTMR7, WDFY3, MICAL1, KRTAP3-1, FTSJ1, ECD, DNAAF2, NTMT1, TRIM56, RPS6KA3, I3LR68, KIN, NMRK1, A0A287BI96, SS18L1,
TBC1D4, EXO5, KIF18B, INTS11, TRIM52, SNAI2, NCK1, TASP1, S100A14, ARHGEF5, BCR, ASB10, NAA30, CEP55, SMC4, SEMA5B, RASGRF1, TBC1D7, LACTB2, NAA15, CFAP298, RIPOR1, NCF4, PGM2, TBC1D10A,
ARFRP1, GARS1, LRRC1, PIM1, IL27, LOC110256008, PLCD1, TERT, EFR3B, DIS3L, ATP23, SEC23B, PSMA5, CHMP4B, SSTR2, C19orf12, A0A287A7I5, DHX30, BCL2L1, YBX1, KLHDC1, STARD7, PBXIP1, RAP2B, REPIN1,
SERF1B, AKTIP, PEX5, MYO5A, VPS52, MTMR9, NCCRP1, MTA1, IMPDH1, PSMA6, SNRPF, TMEM50A, RELA, GRAP2, AGBL3, GCA, PITPNM1, KAZN, TPPP, LSM4, TPCN2, ALOX15B, BAALC, OSBPL6, DLEC1,
G2E3, RASAL1, WDR77, FN3KRP, UBASH3A, PIK3C2A, TMEM88, LOC146397866, SNX33, JUP, HERC2, TRUB1, SELENBP1, PLCE1, BET1L, BLOC1S2, SERINC5, SYS1, STOX1, TBCB, ELMO2, PPP1R12A, USP2, KPNA2, RFWD3,
SMS, EML1, RNF7, GLE1, KIDINS220, MMP3, HMBOX1, DGKZ, PHETA2, RPS8, COPS8, SNRPG, PIP5KL1, BCL2L2, PLCB3, BACH2, TUT4, GIMAP8, ANKRD37, HPGDS, TUB, ODAM, SPTBN1, EPRS1, FXR2,
TRIM16, INO80, GPS1, COMMD4, RUNX3, XPO5, UNC13D, BCL2L14, RPL21, DEPDC5, TBC1D2B, TFEB, TREML1, UCHL1, STK16, SPRED1, TBC1D10B, CPLX2, NCBP2, ELP3, TPPP2, NFATC4, TRIM47, XRN1, NAP1L2,
MAD2L1, FKBP3, CCT2, OPTN, TFE3, UNC45A, EIF4ENIF1, HIF1A, NABP1, NR4A1, RPL18, HSF1, SNX27, AFG2A, SOX30, TBC1D23, RANBP9, YAP1, DCUN1D3, TNRC6B, CCDC88B, RECQL5, MOB2, ACBD6, GNA12,
HERC4, APOB, CSNK1G1, RPLP0, KRT18, FANCC, MBLAC1, FUOM, LCP2, VPS26A, PRMT7, LAX1, TRIM26, PPP1CC, EI24, TP53INP2, AIMP2, COTL1, TMC3, SH3D19, RALGAPA2, PLS3, CNOT3, PDGFC, AIMP1,
GMEB2, DPP8, HDAC3, MIDN, A0A5G2QA61, KCNIP3, PCMT1, APAF1, TGM1, NFATC2, MICAL3, ARHGAP18, NTRK2, ANKRD11, UBA1, RPS26, MAP2K1, ANKRD34B, TRIM27, MOCS2, DOP1A, RPL36, ZNF322, SEC24C, GPN1,
CDK1, CNBD2, ZC3H7A, RPL38, FTO, PTK6, LGALS8, A0A286ZZR0, PFDN2, I3LQH1, REPS2, DAO, NAA11, VPS54, RELT, STK4, FOXO4, BANF1, DGUOK, RAD23B, WWC1, TNPO1, AKAP11, RAF1, ARHGEF26,
C15orf39, DUOXA2, LOC110257904, RGS6, CRTC3, SPACA9, AIFM2, AP1G1, XIAP, SHFL, LZTS2, SPRED2, PDE10A, SNX9, GPX2, CCDC50, MECP2, PINK1, WDTC1, SHOC2, RASA1, VPS13C, CARHSP1, ANKRA2, LATS2,
SRP9, WHAMM, HYAL1, SFRP1, FGD1, GCC1, FBXW11, GSTM3, EIF2S1, STK11, PIK3CD, RARS1, DOCK3, CSDE1, HDAC4, KSR1, ZRANB1, N4BP1, DIS3, FLAD1, ATF5, FRMD8, ASB16, CC2D1B, ALDH1A3,
PSMA4, LARP4, CSNK1G2, PKHD1, BTK, BPIFB4, PLIN4, C12H17orf75, URM1, SRP72, HABP4, A0A5G2QUA8, TESC, MACIR, RAB9B, SPG11, HNRNPD, YWHAQ, RCCD1, LARP4B, CDO1, SDE2, HELB, RABGAP1, KMT2E,
SNX1, PHETA1, YKT6, XPO4, FXN, NFU1, IRAK4, EIF3D, KAT7, IQSEC3, MOCS1, LOC100625858, ERG, PIP4K2C, PER1, PLEKHG1, EXOSC4, PTK2B, AAGAB, CHD9, RPS27A, MBIP, BFSP1, LSAMP, NAA50,
LOC100517674, BIRC2, CAPRIN1, IPO5, HOMER1, SERTAD2, RUSC2, SMAD4, KRTAP27-1, CSRP3, ATXN3, TASOR2, CITED1, TRAF2, ADAP1, ARMC1, PDE4A, RPN1, CDCA7L, TMEM50B, ZSWIM8, RASGRP2, CCDC134, PJA2, SHB,
WDR26, GSTO1, VPS50, JPT1, ITK, CYTH1, LOC100738822, TES, F1S0J5, EIF2B2, RIGI, WASHC1, DOK1, CSNK1D, KRTAP19-6, PREPL, A0A287BG79, AKT1S1, CIAPIN1, CDC37, TLE1, GEMIN4, DUSP23, VPS35, TRIM25,
MBNL1, AHNAK, HCK, STAMBP, WWTR1, SOCS6, PSMA3, GEMIN5, ALKBH8, PSMB6, HEATR5B, CNOT4, ARRB2, MIGA2, F1RZX5, LIMK1, NXN, PPFIBP2, BAD, BABAM2, FES, SAP18, DNMBP, DNAJC7, MSRA,
TRIM65, PIN1, RASSF2, ARL1, STAT2, SRA1, IL10RA, AKT3, RGS10, A0A287ALM4, ICA1, BAIAP2L1, STK26, CBX7, HIVEP1, VTI1A, SNAP29, RAB40C, FLNB, POLR1C, PSMC5, RPS14, FER, STRADA, TAB1,
METTL13, PPIL4, KIF14, HIPK1, DDHD2, NFE2L2, LOC110261633, DOP1B, SRPK1, ATP6V1B2, NCF2, ZC3H4, KLHL41, NRP1, NCAM1, MYO5C, STAC2, DOCK8, NCBP1, EEF1A1, NAA10, BAG3, GBF1, KIF3A, GEMIN7,
HTRA1, LOC110256282, ACKR2, NME7, RNF114, CIDEC, ITFG2, RXRB, CRYAA, BLK, CIPC, MCTP2, FAM110A, FAU, P4HB, EXOSC9, BUB1B, CABP5, CAPNS1, NME8, PLEKHG2, FAHD1, LIF, EIF2B3, MYO6,
IRAK1, XPO6, CCN3, TRIM45, VPS4B, PYCR3, PANK1, BDH2, PAAF1, TSC2, KEAP1, STAT5A, HYLS1, ADRA1A, PLIN1, PARP9, RO60, RNF187, LRRC25, SEC16A, A0A286ZU26, A0A5G2R0N0, SPTBN2, HYAL2, PDE6D,
EIF4G1, KIF15, UNK, USP45, DCAF7, DPP3, STK40, ARHGAP29, UBA6, RUNX2, MAP3K12, XPNPEP3, A0A8W4FKL9, HSCB, ORAI2, UBR5, VWA3B, FERMT1, THUMPD3, CMBL, KLHL14, A0A5G2RJ22, TRIP4, PSTPIP2, TICAM1,
WDR91, RASGRP4, RGS22, SIAH2, LOC100523624, PAPOLG, RPS23, RARA, AXDND1, DOCK5, CCT8, SCNN1A, MYO7A, HERC3, FAM110B, EIF2B5, CAND2, LURAP1, RNF34, SPHK2, CALCOCO1, SYNGR1, PSMF1, TIAL1, SEC24B,
PIKFYVE, PAPSS2, PRKCH, UBE2Z, UPF1, GAK, MLC1, PDCL3, GEMIN8, NANOS1, VPS36, A0A5G2QBJ8, RUSC1, PRMT1, AP4B1, ATG16L2, HSPB6, LOC110255300, CHMP4C, PPP6C, CDKN2D, ECHDC1, NOP53, MCM3AP, IFI35,
STX17, POU1F1, SNX17, PTPN23, KRTAP24-1, RNASEL, DAPK3, GOLGA3, NKIRAS1, IKZF3, SHARPIN, FKBP6, RABEP2, PSMB8, ANKRD34A, DDX20, BLVRA, ENGASE, GNA13, KRTAP29-1, SMAD2, WAS, LOC110258579, NIBAN1, PRDM16,
CDKN1A, EEF1E1, TOX3, GPSM2, KRTAP11-1, TTLL5, PRKAA1, RAB9A, NMBR, ERMAP, FCRLB, DCTN1, ARID3A, TEC, HYCC2, DOCK10, FEM1B, FANK1, STXBP1, PPM1D, CHP2, PYM1, PSMC4, EIF2S3, SH3GLB1,
AMBRA1, HTRA2, SAR1B, CAND1, YES1, MTMR4, A0A5G2RCB7, ACACA, TNRC6A, TRMT2A, KLHL3, CIAO2A, CCND2, NANS, NUDCD1, AIP, RAB23, DGKI, PLCG1, SNUPN, A0A5G2QZ84, RASSF3, ERBB2, LOC110258578, CYTH3,
LCK, EHBP1, MAP2K2, RMND5B, SKAP2, BSPRY, RILPL1, SPMIP6, INTS9, GCC2, RIMOC1, AGBL5, HIPK3, UBAP1, ACOT13, A0A4X1TC40, PDPN, ANKIB1, CAVIN2, SRSF10, CHUK, SCEL, STAC, PARD6B, PDCD2L,
CCDC124, KANK2, ARFGEF2, EXOSC3, RAPGEF6, NCDN, TNRC6C, BAIAP3, IL26, TTBK1, UBXN6, CHAC1, CARD14, HSPB1, TLN1, A0A5G2QTQ5, RPL34, STX6, HERC6, TRIM29, VAMP8, WIPI2, LAPTM5, P4HTM, FAM114A1,
SUGT1, IVNS1ABP, TTC7B, GAD2, PLAA, RTCB, LOC106504189, TNS4, DNAJB8, NADSYN1, EXOSC2, RBM18, SPINT1, SAT1, PHKG2, ACSBG2, NOCT, ABHD10, DZIP1, TOLLIP, PDCD11, WWC2, PIP4K2A, STUB1, RWDD1,
RPL27, PACSIN3, MAP2K4, ANKLE1, TAB3, PPFIA1, STX10, DMPK, CDC45, NISCH, APLF, GRK2, NKTR, DND1, TRIM8, PIDD1, DICER1, EGLN3, A0A287BPC4, SPAG5, LANCL2, MKLN1, BEX4, ZBP1, LDHA,
PRTN3, AP4M1, CFAP410, CCND3, NGB, NT5C3B, NCK2, TRAPPC9, LOC100736566, OSGEP, IRF9, MAPT, TNRC18, DRG1, ARMH1, PISD, CHPF, PIK3R1, CIT, BBS9, ZBTB8B, PRKCI, ZNF263, PHF23, CDK2AP1,
A0A5G2QDM0, RAP2C, CPLX3, MYH9, CPSF7, PRKN, VPS4A, LARS1, IL22RA2, LOC110256009, BLOC1S1, S100A8, A0A287BCH5, GSDMD, FOXP3, LNX1, RANGRF, RNH1, ALDH3A1, NQO1, SPART, USP4, DAZAP1, DDX55, GPS2,
CHMP2B, DESI1, RBPMS2, PRDX5, RPS6KB2, CFLAR, TRPC4AP, IDH2, CIAO2B, ARMCX3, NEMF, PSMC2, SNCG, MEX3A, WT1, PPP2R3C, PIK3CG, LPXN, GBA2, RPL23, RAB14, UROC1, SLBP, NAA25, BLMH,
LOC100519098, IGHMBP2, SNX5, DFFB, TMEM134, TXNDC11, STK38, PDLIM3, STAT4, RC3H1, HSPB9, RAPGEF4, CDC34, URGCP, ANXA9, SNX32, CLN5, HDGFL3, ACOT6, SERPINB13, CBR3, VPS29, MORC2, LSMEM1, PPARGC1A,
A0A5G2QIC6, GTF2E2, A0A5G2QH96, IQSEC1, USH1G, MBNL3, TRAPPC2, TMF1, HCLS1, AKAIN1, NIBAN2, RELB, MASP1, ATG13, DYNC2LI1, ENO2, RAB13, CUEDC2, PRKAG3, BECN1, MEN1, RPL3, SERPINB10, IARS1, ABHD14B,
PDE1B, KIF4A, TTLL12, SRGAP2, ATXN7, TP53INP1, FMR1, LOC100623393, RAB5A, FBXO32, ANKFY1, TPRKB, HYCC1, FN3K, LOC100518807, DMAP1, CEP85, CDKN3, PIK3R2, UPF2, STX16, ARF4, CARMIL1, TBC1D15, PDZRN3,
GLYCTK, TOPAZ1, RGS7, A0A5G2REV4, MEAK7, TEX264, C4orf46, BIN1, F1RQ46, FOXP4, AKAP12, PI4K2B, SRC, DIABLO, AZIN2, RRAGC, RRP8, CAPS, A0A287B9E4, ACTB, TNIP2, TIAM2, COPS7A, ABCF2, ANKRD2,
RPAP3, PRKAG2, FXR1, GSDME, CREB3, TGM2, LRRK1, COPB1, SLC2A4, A0A287BSZ5, MESD, CA6, PRKRIP1, AK7, CPNE1, A0A287BBT4, TEPSIN, SASH1, SERPINB9, FAM47E, CLIC2, DENND4C, CLIC4, FARP1, DNM2,
ILF2, DFFA, NWD1, A0A8W4FAS3, NT5C3A, KRTAP8-1, PAFAH1B2, A0A8W4F7K5, IGF2R, STK36, PGPEP1, SMG6, VTI1B, LOC100520992, ARL6, KLHDC8B, PRKRA, LIMA1, DYNC2I2, NXT1, CTNND1, RBSN, ASAP2, GID8, RGS2,
SULT4A1, PALLD, DDN, SMC1A, CNEP1R1, MTMR3, ATAT1, GIPC1, AKAP10, PSAPL1, FCHO1, HAP1, PRRC2A, PRMT2, SBDS, AHR, CNN3, NEURL1B, RNF14, DNAJC5, LOC100624586, BPTF, PDCD10, A0A8W4F7J1, RBX1,
SNAPIN, LEPROTL1, UPF3B, ZW10, EFNB2, RAP2A, GPBP1, TRIP6, PIP5K1A, SMAD5, MYO10, PHLDB2, SERBP1, RPGRIP1L, CCNB1, TRAF4, NEUROD4, REPS1, CAMK2N2, LOC100151870, WDR11, FRMPD1, ATP6V1H, ZFYVE28, AAMP,
COG3, SIRT2, SCOC, RFFL, TANGO2, PSMD3, TP53BP2, FMN2, LOC100627632, PROX1, DNAAF5, LAMTOR5, PPP1R13B, GLO1, PMM2, SHC1, HARBI1, METTL18, PSMA8, SLC9B1, UNKL, DDO, PIM3, RPS29, RPS27L,
TRAPPC2L, NEU2, FTCD, CDK6, ID2, PSME4, A0A5G2R2K6, SPAST, PCTPA, LIMD2, SIX5, RILPL2, CKB, ZFYVE16, A0A5G2QRU4, GPSM1, SPATA18, MIF, PRKCA, USP15, MARK4, TMCC1, HMMR, ALDH7A1, MARK2,
A0A8W4F9H1, OGFOD1, PIK3C2B, EHD2, GLMP, EML4, ILRUN, CLEC16A, IBTK, LOC110257895, CLOCK, SPMIP9, LOC100153094, WWP1, KRTAP19-3, KLHL7, DNTT, PLSCR3, A0A8W4FP56, CPLX1, GJA1, EPS8L1, CACYBP, DDX21, JMJD6,
PSMB10, MX1, RNF146, CRTC1, C12orf54, ASMTL, KDSR, GEMIN6, MCC, WWOX, IP6K1, KLHL9, SLC8A3, HIF3A, PDLIM4, AFTPH, DDX1, PGPEP1L, A0A8W4FIH6, EEF1AKMT2, CNOT9, STOML2, MTHFS, CAPRIN2, F1SCI4,
ABTB1, USH1C, AK8, TNK2, KLC2, GPATCH3, APC2, PSMA1, SCYL1, ZNF34, ZC3HAV1L, MAP3K20, SCHIP1, EZR, PLCG2, MAP7, PAWR, CCNF, CHMP5, SH2B1, PTGIR, KLHL20, APBB3, A0A287ACV2, CORO7,
PEX19, GPCPD1, CDK5RAP2, FOCAD, ATG4B, BNIPL, SCLY, SEC24D, CCDC6

Genes annotated directly: is active in, IEA | located in, IEA (34):
AFMID, AGL, ALDH1L1, ALOX5, APRT, CA3, CCS, DELE1, DRC9, ENO3, EPM2A, GCH1, GGPS1, GNE, HAAO, HMGCS1, IDO1, KYNU, MTOR, NMNAT2, NMRK2, NT5C, PARP1, PCBP1, PKM,
PSPH, PTPN11, SEPSECS, SQSTM1, THTPA, UBR1, VAT1, YARS1, YWHAZ

Genes annotated directly: is active in, IBA | located in, IEA (328):
AARS1, AASDHPPT, ABCE1, ACO1, ACOT11, ACOT12, ADSL, AFAP1L2, AHCY, AHSA1, AK5, AKAP7, AKR1D1, AKR7A2, ALDH1A1, ALDH9A1, ALMS1, ANAPC16, AP5M1, AP5S1, APBB1IP, AREL1, ARHGAP10, ARHGAP5, ARHGDIB,
ARHGDIG, ARMH3, ARRB1, ASPA, ASS1, ATG3, BAG1, BAG4, BEX3, BHMT, BICD1, BID, BTBD1, BTF3, C14H10orf90, C16orf89, CABLES1, CAD, CALB2, CARNMT1, CARS1, CASP14, CASP9, CASTOR1, CASTOR2,
CDK19, CFTR, CHM, CHML, CLNS1A, CMIP, CNDP1, CRABP2, CRPPA, CSE1L, CSTB, CTIF, CTNNBIP1, CTU2, CYLD, CYTIP, DARS1, DCTPP1, DENND1B, DENND2D, DNAJA1, DNAJA2, DNAJA4, DNAJB1, DNAJB4,
DNAJB5, DNAJC2, DUSP10, DUSP3, DUSP6, DVL2, DVL3, ECSCR, EEF2, EIF3A, ELP1, ELP5, ERRFI1, ESD, ETF1, FABP7, FBXL21, FBXL3, FKBP4, FLCN, G3BP1, G3BP2, G6PD, GAPDHS, GAPVD1,
GCN1, GDI2, GET4, GIGYF2, GIMAP4, GIT1, GLRX3, GMPS, GOT1, GPRASP1, GPRASP3, GSR, HAUS1, HDAC10, HDAC6, HID1, HIKESHI, HK1, HK2, HKDC1, HMGCLL1, HSPA14, HSPA4, HSPA6, HSPA8,
IDE, IDH1, IFIT3, IGF2BP1, IGF2BP2, IGF2BP3, INMT, INPP5B, INPP5D, INPPL1, IPO11, IPO9, IREB2, IRS2, ITPA, ITPRID2, JAK1, JAK3, KLHL22, KSR2, LOC100512795, LOC100739163, LOC100739508, LRCH3, LSG1,
LTA4H, LTN1, LTV1, LYPLAL1, MAP1A, MAP1B, MAP1S, MAP3K2, MARS1, METTL4, MID1IP1, MIEN1, MLLT11, MNDA, MTAP, MTHFD1, MVB12A, MVD, NBEA, NDOR1, NEK6, NFKBIA, NLRC3, NLRC5, NMT1,
NMT2, NNMT, NOS2, NT5C1B, NT5C2, NUBP1, NUBP2, OAS1, OSBP, OSBPL3, OSBPL7, OSTM1, PABPC1, PACRG, PANK2, PANK3, PASK, PCBD1, PDAP1, PDXK, PDXP, PEX1, PEX6, PEX7, PGGHG,
PGLS, PIK3AP1, PIR, PLA2G4B, PLA2G4D, PLA2G4E, PLA2G4F, PLEKHA5, PMM1, PNPT1, POC1A, POR, PPID, PPIP5K1, PPIP5K2, PPM1A, PPM1B, PPP2R5A, PPP3CA, PPP4R4, PPP5C, PPP6R1, PPP6R2, PRDX4, PRDX6,
PRKAR2A, PRKAR2B, PRKD2, PRKD3, PRRC2C, PSMB11, PSMB2, PSMB3, PSMB7, PSMD9, PSMG1, PTPN7, PTPRR, PTRH2, PUM1, PUM2, RAB3IP, RABL6, RACK1, RANGAP1, RAP1GDS1, RASSF9, RBM38, RBMS1, RBP1,
RIC1, RIC8B, RIOK1, RIOK3, RNF115, RPAP2, RPS18, RPS3A, SACK1D, SACK1G, SAV1, SEC14L1, SETD4, SH3BGRL3, SH3BP1, SH3GL1, SH3RF1, SIRT5, SKAP1, SND1, SPAG1, SPATS2, SPSB2, SPSB4, SRXN1,
STARD10, STON2, STRIP1, SYNC, TBC1D8B, TDRP, TELO2, TESPA1, THOP1, THRSP, TIAM1, TIGAR, TKTL1, TOMM34, TPP2, TPT1, TRAPPC3, TRIM39, TRIM4, TRIM6, TRIM68, TRMT10A, TXNDC17, TXNL1, TXNRD1,
TXNRD3, TYK2, UBE2G2, UBE3A, UBQLN1, UBQLN2, UBQLN4, UBXN2B, ULK1, URI1, UROD, USP10, USP18, USP19, USP24, USP25, USP48, USP7, USP8, USP9X, VARS1, VCP, VCPKMT, VPS28, YOD1,
ZC3HAV1, ZNF622, ZWINT

Genes annotated directly: is active in, IEA (66):
ADA, ALDH1B1, BRAT1, C2CD4C, CASP1, CHKA, CRK, CTH, CTSD, DCXR, DDX3X, DDX41, DHFR, DHPS, DNAAF11, DNLZ, DPH1, DPH2, DPH5, DPP9, DRC1, EEFSEC, EIF2AK1, EP300, FBXW8,
FCHSD1, GBE1, GMPPB, GYS1, GYS2, HERC5, HMOX1, HNMT, ITSN1, LOC100625049, MAPK14, MCRIP2, MDM2, MGRN1, MMACHC, MMADHC, MSTO1, NLRP6, NUDT9, PPP1R3C, PRKAA2, PRPS1, PRPS2, PTER, PUS10,
QNG1, RIMKLA, RIMKLB, SECISBP2, SST, TBK1, TPI1, TRAF1, TRNT1, UBR4, UFSP1, USP6NL, XDH, XPNPEP1, ZDHHC18, ZNFX1

Genes annotated directly: is active in, IBA (310):
A0A286ZRB2, A0A286ZS34, A0A286ZSP8, A0A286ZT64, A0A287A5G4, A0A287AHT6, A0A287AMB0, A0A287ANG8, A0A287APX3, A0A287AV28, A0A287B9U4, A0A287BCA6, A0A287BGM8, A0A4X1SFU0, A0A4X1UTH5, A0A8W4FD34, A0A8W4FGS4, A0A8W4FH83, A0A8W4FIZ9, A0A8W4FK06, A0A8W4FN52, ACO2, ADH1C, ADH4, ADH5,
AFAP1, AFAP1L1, AFG2B, AHSA2, AKR1C1, AKR1C2, AKR1C3, AKR1E2, ALDOA, ALDOB, ANKS1A, AP2M1, ARAF, ARG1, ARHGAP35, ARHGEF4, ARHGEF9, ARMC6, ASL, ATOX1, ATXN10, BCL2L15, BICD2, BOLA2B, BPGM,
BTBD2, BTBD3, BTBD6, CDK15, CEP295, CSNK2A1, CSTA, CYP20A1, DENND1A, DNAJB13, DNPEP, DPH3, DPYSL4, DPYSL5, DUSP9, EEF1AKMT3, EEF1B2, EFTUD2, EIF2AK4, EIF4EBP1, EIF6, ERI3, F1RTE2, F1S4M2, F1SV36,
F1SV37, FABP2, FABP3, FABP4, FABP5, FABP6, FBP1, FBP2, FKBP8, FMNL2, FMNL3, GALK1, GALK2, GBA3, GHR, GIGYF1, GIMAP6, GLTPD2, GOLPH3L, GOT1L1, GPD1, GPD1L, GPRASP2, GRHPR, GSK3A,
GSS, GSTA1, HARS1, HELZ, HELZ2, HK3, HPRT1, HSBP1, HSBP1L1, HSP90AA1, HSP90AB1, HSPA13, HSPA1A, HSPA1B, HSPA1L, HSPBAP1, HSPH1, I3LKS5, I3LMY9, I3LV77, IFIT2, IFIT5, IGBP1, IPO8, IRS1,
IRS3, IRS4, ITPRID1, LARP1B, LGALS9, LHPP, LOC100157017, LOC100515534, LOC100520426, LOC100526118, LOC100620339, LOC100625564, LOC100625764, LOC100626328, LOC100626661, LOC100738684, LOC100739557, LOC106504268, LOC110255302, LOC110255326, LOC110258488, LOC145303668, LOC396866, LOC396867, LOC641352,
LPIN2, LRBA, LYPLA1, MAP3K1, MAP3K3, MAT1A, MCTS1, MEIG1, METAP1, METTL21A, MIF4GD, MOV10, MTHFD1L, MTR, MVK, NBEAL2, NGLY1, NLRP5, NOS1, NOS3, NSFL1C, NTAQ1, NUDT15, OAS2, OASL,
OPLAH, OSBP2, OSBPL10, OSBPL11, OSBPL1A, OSBPL5, OSBPL8, OSBPL9, OXSR1, P34934, P35479, PABPC1L, PABPC4L, PABPC5, PAICS, PANK4, PDCD5, PFKFB2, PGK2, PGM5, PLEKHA3, PLEKHA8, PLIN2, PLIN3, PLIN5,
PNMT, POU2F2, PPEF2, PPM1N, PPP1R21, PPP2CB, PPP2R1A, PPP2R1B, PPP2R2A, PPP2R2B, PPP2R2C, PPP2R5B, PPP2R5C, PPP2R5D, PRDX2, PRKACA, PRKACB, PRKAR1B, PRKD1, PRTFDC1, PSMD13, PSMG2, PTEN, PTGES3L, PTPN5,
PYGB, PYGL, Q28986, RABGEF1, RABIF, RAD23A, RAPH1, RASEF, RBKS, RBM24, RBMS2, RBMS3, RBP2, RDH8, RHOD, RIC8A, RIDA, RIN3, RINL, RND1, RND2, RND3, RNF10, RRM2, RRM2B,
SARS1, SCGN, SCP2D1, SEC14L2, SELENOV, SELENOW, SETD3, SETD6, SH3GL3, SHPK, SPRY1, SSB, STARD4, STRIP2, TACC1, TACC2, TBC1D17, THA1, TIPRL, TKFC, TKTL2, TMSB4X, TP53RK, TPK1, TRAPPC3L,
TXN, TXNDC2, TXNDC8, TXNRD2, TYMS, UAP1L1, UBA5, UBE2M, UBL5, UBL7, UBQLN3, UBQLNL, ULK2, ULK3, UPP1, USP1, USP12, USP13, USP22, USP30, USP34, USP35, USP36, USP37, USP38,
USP40, USP46, USP47, USP5, USP50, VPS9D1, WDR4, XYLB, Z4YP56, ZFP36L1

Genes annotated directly: is active in, IBA; IEA (24):
SORD, NADK, JAK2, CNDP2, WNK1, NT5C1A, GDA, PGD, MTHFR, ALAD, PTGES3, CDK5RAP1, RPE, PRKAR1A, GPI, BBOX1, UPP2, UBE3D, MPI, GART, DVL1, DPYS, SRM, MTRR

Genes annotated directly: is active in, IBA; IEA | located in, IEA (11):
ACLY, PPP2CA, ALOX12, CDA, PGAM1, UAP1, ASNS, AKR1B1, LYPLA2, FPGS, ADK

Genes annotated directly: is active in, IBA | located in, IEA; ISS (6):
SOD1, DPYD, LIPE, GNMT, ALOX15, ACMSD

Genes annotated directly: located in, IEA; ISS (18):
- ABHD5 (abhydrolase domain containing 5, lysophosphatidic acid acyltransferase)
- ATP6V1A (ATPase H+ transporting V1 subunit A)
- BAG6 (BAG cochaperone 6)
- CAPN1 (calpain 1)
- CLU (clusterin)
- DGKA (diacylglycerol kinase alpha)
- FGF1 (fibroblast growth factor 1)
- GPX4 (glutathione peroxidase 4)
- HSPA5 (heat shock protein family A (Hsp70) member 5)
- ME1 (malic enzyme 1)
- MOCS3 (molybdenum cofactor synthesis 3)
- OGT (O-linked N-acetylglucosamine (GlcNAc) transferase)
- S100A6 (S100 calcium binding protein A6)
- SNCA (synuclein alpha)
- SNRPD2 (small nuclear ribonucleoprotein D2 polypeptide)
- SNRPE (small nuclear ribonucleoprotein polypeptide E)
- STXBP2 (syntaxin binding protein 2)
- UCHL5 (ubiquitin C-terminal hydrolase L5)

Genes annotated directly: located in, ISS; IEA (10):
DCT, SMYD2, HPCA, PMVK, GAPDH, PCK1, GLUL, IL1A, ANGEL1, CTSH

Genes annotated directly: is active in, IBA | located in, ISS; IEA (4):
- CGAS (cyclic GMP-AMP synthase)
- PPM1F (protein phosphatase, Mg2+/Mn2+ dependent 1F)
- CRYZ (crystallin zeta)
- RHOA (ras homolog family member A)

Genes annotated directly: located in, ISS (9):
RAB11A, PDZD11, AIF1, CCL3L1, CAPN3, BIRC5, PPIA, DUOX2, PDE2A

Complexes and other annotated entities (1):
- Fatty acid synthase complex: located in, IPI PMID:18772430

Further genes annotated to more specific terms (229):
A0A286ZI20, A0A286ZJ84, A0A286ZLG7, A0A286ZLV4, A0A286ZN03, A0A286ZWW9, A0A286ZYG1, A0A286ZZT1, A0A287A0X9, A0A287A0Y8, A0A287A3F6, A0A287AF12, A0A287AQP3, A0A287ARH8, A0A287ATQ7, A0A287AW71, A0A287AWW2, A0A287AZ41, A0A287AZ95, A0A287B0X4, A0A287B153, A0A287B539, A0A287B8F8, A0A287BAK0, A0A287BCR5,
A0A287BHR5, A0A287BJA2, A0A287BKV8, A0A287BLX7, A0A287BM12, A0A287BPV7, A0A287BRE8, A0A287BRW3, A0A287BS91, A0A4X1TRA8, A0A4X1U758, A0A4X1VT12, A0A5G2QAN6, A0A5G2QBT0, A0A5G2QHB8, A0A5G2QQZ4, A0A5G2QST0, A0A5G2QVN8, A0A8D0MS13, A0A8D0VK21, A0A8D1HCE4, A0A8D1WB16, A0A8W4F6T5, A0A8W4F7D1, A0A8W4F8C7,
A0A8W4F8G1, A0A8W4F8S1, A0A8W4F8X4, A0A8W4F9H8, A0A8W4F9X9, A0A8W4FAV9, A0A8W4FB12, A0A8W4FCJ8, A0A8W4FEC2, A0A8W4FF16, A0A8W4FF74, A0A8W4FFU5, A0A8W4FGN7, A0A8W4FH30, A0A8W4FH69, A0A8W4FHC3, A0A8W4FIN6, A0A8W4FJH4, A0A8W4FJS7, A0A8W4FJT2, A0A8W4FKD0, A0A8W4FKH5, A0A8W4FKQ6, A0A8W4FKY3, A0A8W4FL31,
A0A8W4FLJ0, A0A8W4FLW0, A0A8W4FLX1, A0A8W4FMI9, A0A8W4FMK5, A0A8W4FNS9, A0A8W4FNU7, A0A8W4FP10, A0A8W4FP36, A0A8W4FP38, A0A8W4FQJ6, A0A8W4FR24, A0A8W4FRB4, APOD, ASCC2, BBS10, BBS12, C9orf72, CASP10, CCDC47, CCT3, CCT5, CCT6, CCT6A, CCT6B,
CCT7, CCT8L2, CTU1, DHX33, ENO1, ENO4, ERC1, F1RGC0, F1RII5, F1RNZ2, F1S2I6, F1SB47, F1SBK3, F1SLI2, F1SMQ1, F1SNB6, F1SRB7, F2Z522, FBXO45, FUS, GNAQ, GUCY1B1, HBA, HBB, HBE1,
HBM, HBQ1, HBS1L, HBZ, I3L8K3, I3LBH4, I3LMI4, IKBKG, LAS1L, LOC100155659, LOC100514137, LOC100516084, LOC100525613, LOC100626015, LOC100739087, LOC102163847, LOC110259958, LOC110261249, LOC110262272, LYRM4, NCLN, NDUFAB1, NFS1, NLRP9, P02009,
P04246, PELO, PFKFB1, PFKL, PFKP, PIAS1, PIAS3, PNKD, PRKCG, PYCARD, RAB5IF, RIPK1, RPL10, RPL10A, RPL10L, RPL11, RPL12, RPL13, RPL13A, RPL14, RPL15, RPL17, RPL18A, RPL19, RPL22,
RPL23A, RPL26, RPL26L1, RPL29, RPL30, RPL31, RPL32, RPL35, RPL35A, RPL36A, RPL36AL, RPL37, RPL37A, RPL39, RPL3L, RPL5, RPL7A, RPL7L1, RPL8, RPLP1, RPLP2, RPS10, RPS11, RPS12, RPS13,
RPS15, RPS15A, RPS16, RPS17, RPS19, RPS2, RPS24, RPS25, RPS27, RPS3, RPS4X, RPS5, RPS6, RPS7, RPS9, RPSA, SENP1, SENP5, SENP7, SGTA, SGTB, SUMO3, TMCO1, TMEM147, TRIM40,
UBA52, UBC, WDR83OS, ZCCHC17
